Organism: Xenopus tropicalis
Source: Gene Ontology annotations
Aspect: molecular function
Evidence codes: IBA biological aspect of ancestor

Genes annotated directly (1):
- tanc2 (tetratricopeptide repeat, ankyrin repeat and coiled-coil containing 2): enables, IBA

GO term: structural constituent of postsynaptic density
The action of a molecule that contributes to the structural integrity of a postsynaptic density.
Identifier: GO:0098919
Parent terms: is a structural constituent of postsynaptic specialization
